Organism: Homo sapiens
Source: ChEA3 tissue library, cervix
Content: genes co-expressed with the factor in samples of this tissue

Co-expressed genes (300):
RP11-819M15.2, HMGB1P20, EIF2S2P3, FDCSP, PDC, NPM1P5, SOWAHA, YWHAZP4, SETP8, RP11-488L18.1, AC007229.3, AC111155.1, RPS3AP54, EEF1DP1, RP11-293D9.2, RP11-40H20.5, CIR1P1, RPL7P45, UCP1, SRSF10P1, RP11-640M9.4, NPM1P52, ADAM30, UBTFL8, RP1-95L4.3,
CTA-215D11.4, RP4-792G4.3, RP11-214N15.5, CICP19, SNRPEP6, RP11-876N24.1, RPL23AP70, RPS26P28, AC006994.3, RPL7P8, RP11-667K14.8, RP4-785G19.2, MTCO1P53, MTATP8P2, RP11-75L1.2, NIFKP6, RP11-15E18.5, ANKRD34B, RNF183, RP11-529H22.1, SAMM50P1, CTD-2666L21.2, MMP8, RPL21P43, AC006994.1,
GOLGA6L7, MRPL49P1, SETP10, RP11-473O4.1, RPS19P3, KRR1P1, RPS4XP7, RP11-461G12.2, MYRIP, RP11-681N23.1, RPL23P10, ZPLD1, NHLH2, CTD-2349P21.1, AC243756.1, RP11-248E9.7, GRM1, ZNF663P, RP11-713H12.2, ADAMTSL2, NPM1P14, GUCY1B1, RP11-851M3.1, HLA-DPA2, SINHCAFP2,
NRG3, RP11-630I5.1, RP11-400K9.1, UBBP1, NBPF25P, BMP3, RP11-317B17.3, RPS4XP20, IGHVII-44-3, ZNF433, FOLH1, UNC45B, RPL21P28, TMPRSS12, IRGM, RP11-432F4.2, RPS4XP22, HMGB1P13, RP11-436J20.1, SLIT1, CTB-50E14.5, RPL23AP65, RP3-347M6.1, PGF, RPL35AP33,
RPL12P21, CTB-134H23.2, DDX43, ARHGAP20, FAM133CP, RP11-889L3.1, CRHR2, RP4-591B8.2, GAL3ST1, COL6A4P1, RP11-10G12.1, RP11-561B11.2, RPS11P5, NEK11, LIX1, RP11-133K1.1, TEX14, ZBTB18, PIH1D2, RPS3AP22, BTF3P5, TG, RPL5P14, LILRA4, RP11-1012A1.4,
RP11-130L8.3, EEF1A1P9, TPMTP1, MT1B, GPATCH11, RP11-941H19.1, HNRNPA1P32, RP11-163G10.2, C16orf89, RP11-57C19.2, LRRFIP1P1, RADIL, RP4-775C13.1, CIMAP1C, GCKR, CSRP3, RP11-119F7.3, ADAP1, PIN4P1, RP11-428J1.2, M1AP, AC012065.5, FMO4, RP11-196G11.1, ZNF165,
FCRL1, TNFRSF13B, RP11-310N16.1, PHF11, CYP4F62P, RPL10AP6, EGFEM1P, RPL19P13, RPL7P56, EIF2S2P5, TSGA10, ZNF585B, RPL7P51, PBOV1, PLA1A, TRIM36, RP11-435I10.4, AC009245.3, RP1-76C18.1, SDAD1P1, STK33P1, FANCF, ZFP91-CNTF, MTND4P35, DKK2,
PUS10, RPL23AP43, CCDC15, SRRM5, RP11-608O8.2, MTCO3P5, CHIT1, MTATP6P2, S1PR3, LRIF1, PRR23C, ZFP82, PCDHGA9, CTD-2542C24.2, FBXW7, TMEM51, ZSCAN26, GPR75, OR7E37P, SLC22A9, SIGLEC5, MT1M, KLRG1, AC005534.6, ZNF93,
MT1A, AC013429.5, GTF2IRD1P1, PWWP2A, PAQR3, PAOX, FUT9, NPM1P22, RP5-1118D24.2, RP11-347H15.5, RP13-585F24.1, RETN, RP11-6J24.3, BRSK1, TMEM74B, CLEC17A, ZFP42, MT1G, SIMC1, NUFIP1, FAM169BP, SLC47A2, AKNAD1, HTR7, LRRC28,
ENAM, AL645728.1, ZNF701, EIF1AXP1, MTND2P12, RGS17P1, AOX2P, LRFN3, RP11-383G10.3, TUT7, PAEP, CFAP206, RP11-144L1.8, RP11-402K9.1, UPK1B, STEAP2, ABI1, ZNF681, C5, LDHAL6A, KLF2P4, ZFP69B, CEP135, RP11-51F16.8, AC105339.1,
HSPH1, RPS18P9, RAB6D, METTL25, IZUMO1, MORC3, RP3-403A15.5, USP38, TEC, RP11-190C22.1, GALNT4, NLRP8, EDA, DNAAF6, RP11-1085N6.1, MSANTD3, ARRDC4, SLC22A16, SNAPC1, ENTPD3, NAP1L4P1, ZHX2, ZFAND2A, DENND2C, SLC25A53,
KCNJ5, ING3, ILDR2, RBM22P2, RPL21P65, TNFRSF8, RP3-468K18.5, CCDC81, SLC17A7, USF3, HAUS2, DCX, ZNF649, RPS3AP44, CCDC28A-AS1, FFAR1, MMP1, ANXA1, RP3-406A7.3, TMCC3, RP1-140K8.2, DCSTAMP, OSBPL8, GALNT17, AC016712.2

Transcription factor: ZNF582 (zinc finger protein 582)
